Organism: Homo sapiens
Source: Harmonizome dataset GeneRIF Biological Term Annotations
Set type: biological term
Association: gene-biological term associations from literature-supported statements describing functions of genes
Measurement: association by literature curation

Genes (17):
- AFG3L2 (AFG3 like matrix AAA peptidase subunit 2)
- ATXN1 (ataxin 1)
- ATXN2 (ataxin 2)
- ATXN7 (ataxin 7)
- ATXN8OS (ATXN8 opposite strand lncRNA)
- CACNA1A (calcium voltage-gated channel subunit alpha1 A)
- CACNA2D2 (calcium voltage-gated channel auxiliary subunit alpha2delta 2)
- FGF14 (fibroblast growth factor 14)
- GBA2 (glucosylceramidase beta 2)
- GRM1 (glutamate metabotropic receptor 1)
- ITPR1 (inositol 1,4,5-trisphosphate receptor type 1)
- KCNA1 (potassium voltage-gated channel subfamily A member 1)
- NOP56 (NOP56 ribonucleoprotein)
- STUB1 (STIP1 homology and U-box containing protein 1)
- SYT14 (synaptotagmin 14)
- TRPC3 (transient receptor potential cation channel subfamily C member 3)
- TTBK2 (tau tubulin kinase 2)

Set: ataxias
